PHF8 (PHD finger protein 8)
Homo sapiens, ChIP-Atlas target genes

Method: ChIP-seq peaks within 1 kb of the transcription start site, averaged over public experiments; at most 1,000 genes are listed

Genes ranked by mean peak score (1000):
POLR2J3, LUC7L, ITFG2, POLG, SELENOT, PRCC, DNAJC25-GNG10, DNAJC25, MTRFR, NUDCD1, PRMT5, ZBED8, TM2D1, MARCHF7, LRPAP1, TAF15, TMEM18, NCBP3, INTS2, MICU2, EIF2D, SNRNP70, GLG1, SGF29, FAM133B,
ZKSCAN2, TAF8, GOSR2, PSMD3, KANSL2, DNAJB1, PTPN2, POLE4, RPP21, NAGK, TTPAL, CCT2, POLR2C, RINT1, PCBP2, HDAC4, INTS5, SMG5, PSMD8, NCOA5, NXF1, RARS1, TATDN1, NDUFB9, NAE1,
RAB11A, DDX59, RBM6, KDM4A, DENND6A, MGRN1, IBA57, DHX9, CUL5, RIMOC1, ZNF627, BRMS1L, PRKRA, PJVK, RABGAP1, LRCH3, WDR45B, ZNF326, LOC100287896, LIPT2, RAB22A, MKLN1, TSLIG3B, TM9SF4, SKP1,
KATNBL1, THOC3, SECISBP2, RBBP5, GTPBP8, NASP, CLASRP, RRN3, E4F1, SLTM, JPT1, POLR2D, CREBZF, CASC3, SDCBP2, TRAF6, RAG1, RPS27, NUBP1, DENR, RPS15, MRPL17, SETX, SRSF10, AARS2,
RNF141, ZNG1E, TENT4B, TTC17, GPHRA, SCAMP2, SPG11, UBE2V2, ALG6, JAGN1, POFUT1, PLAGL2, NDUFB2, POLR2J, USP42, UBE2L3, ZNG1C, PRDX3, MLST8, YLPM1, ADPRS, TMBIM6, SLC35H1, PRMT2IP, ARL14EP,
ABCF1, SMIM12, RPS26, USE1, RBM28, SF3A1, CCDC157, MALSU1, MESD, ENOX2, RC3H2, FPGS, HUS1, UQCC2, TAF7, PPP2R3B, RBM25, ATXN1L, KLHL12, SPECC1L, PSMD12, CZIB, IPO9, TMEM170A, SWSAP1,
PDCD6IP, MPI, SENP5, MAPK1IP1L, COX10, TECR, UPF1, NUDT15, DMWD, DPP3, NDUFAF1, HNRNPH1, SLC30A5, ACTL6A, MAPK8, TRIM28, RPL37A, CYP20A1, RBBP6, KNTC1, TARDBP, TOR1A, NANS, ADSL, SNRPE,
SNRPB, MTFMT, NOL10, CDC25C, PSMD14, MCRS1, FAM53C, MAK16, GLO1, RPLP0, XPA, ZNF23, B4GALT7, MKRN2, E2F4, KHDC4, MRPS35, FER, C10orf143, DCPS, CNOT4, MRPL37, CYB5R5, KAT7, EIF2S2,
DPH7, DRG1, DCAF8, RNASEH2C, TANGO6, GPHRB, TMEM242, MOB1A, PRDM4, CSE1L, POLR1F, ADIPOR1, ALG1, ASCC1, ANAPC16, CRBN, ATG4D, WDR11, PDHX, APIP, SRSF6, RPSA, NCKIPSD, NARF, RPAP3,
CCT7, NOB1, RPL32, INO80D, LUC7L3, HM13, NBN, SRSF7, CCDC174, PPP1R2, MANBAL, ARIH1, RPS20, PDCD6, MYLIP, FAM168B, HEXD, RELL2, HDAC3, PSMD5, ZNF76, THUMPD2, TBC1D31, TMED9, TARS3,
KIF5B, MTMR9, DNAJB12, DBR1, RPL6, DESI2, DDX19B, ATG7, HIF1AN, AQR, EXOSC2, OGDH, MTHFD2, IMPA1, UNC50, RABIF, COA5, BTBD1, GOLGB1, DMAC2, FRS2, DIABLO, FEM1A, C2orf42, DENND10,
UBIAD1, PUS7, H6PD, BLTP3B, PIGO, ZNF621, RPS15A, SNRPB2, PDXDC1, PTPN1, RCE1, PRPF39, ZNF181, PDHB, PRPF4, CDC26, TFAM, ELAC1, ZNG1F, H3-3B, TMEM177, PGBD2, R3HCC1, PRDX1, ABCD4,
XPC, LSM3, KDSR, RPL38, DIMT1, SLC24A1, INTS14, HMGCS1, PSKH1, MRPS24, DNM1L, SPIDR, LEMD2, PARS2, ZNF180, NHEJ1, ATP5F1B, PMPCB, CDK5RAP1, RBL1, HEATR5A, ACTR5, ZNG1B, RPS3, MDM4,
TSTD3P, GHITM, PDRG1, FBXO21, SUMF1, SPPL2A, PGAP2, TOMM22, SDCBP, HMGCL, ASNSD1, ASDURF, PNPT1, UHMK1, CHCHD3, CNBP, PCIF1, ZFAND1, DDX19A, OIP5, NUSAP1, KPNA2, RPL15, NKIRAS1, SMN2,
SMN1, CEP120, HNRNPAB, STK38, BMS1, ZNF594, RPL5, MIS12, DERL2, URGCP, ZNF721, PIGG, C19orf12, DUSP12, SRSF3, CTNNB1, TMEM9B, TIMM22, KIAA1191, ZNF669, ABHD16A, RNASEH1, RAE1, ZNG1A, TMEM260,
MAPK14, WDR43, C16orf95, CENPBD1P, NTMT1, INTS13, FGFR1OP2, RBM12, CPNE1, LRCH4, FBXO24, XRN2, TJP1, UBE2D4, RMDN1, PHACTR4, MTHFS, ALDH9A1, RASA2, COQ9, CIAPIN1, VMA12, POLDIP2, MSANTD2, TMX1,
ORC5, ELAVL1, ARMC1, AMACR, GTF3C6, PMS1, ORMDL1, SMAD5, SEC61B, ALG2, COPB1, ACYP2, AARS1, TRNT1, SPTLC1, APPL2, C2orf69, VAMP1, CNIH1, LSM14A, GRB2, CACTIN, SRCAP, LOC730183, LIN7C,
DPY19L4, VHL, ZNF143, TOP3B, TRDMT1, RWDD3, SPTAN1, SOX6, C11orf58, TERF2IP, KARS1, ATXN7L2, ZDHHC4, CLTA, PARL, LSM5, INO80C, ERCC3, FAM120B, HEXB, SIL1, CLCN7, TIA1, RLIG1, ARPP19,
SERF1B, SERF1A, YKT6, RNF114, MYSM1, ERV3-1-ZNF117, ERV3-1, TMX4, RBM14-RBM4, RBM14, SNRNP48, ETFA, RSPH3, SNRPD1, USP40, SSBP1, GOSR1, METTL1, EEF1AKMT3, TDG, DTWD2, ARL6IP1, ZKSCAN8, EFR3A, SSNA1,
ANAPC2, FUCA2, PYURF, PIGY, HERC3, PGBD4, EMC7, SOD2, UBOX5, FASTKD5, SDHAF4, EIF1, SAR1A, RPS29, DUSP11, CHURC1-FNTB, CHURC1, ZNF398, RUVBL1, CDK12, EEF1AKMT4-ECE2, EEF1AKMT4, ALG3, TAF12, TSPAN10,
NPLOC4, AHCTF1, SKIC8, DNAJC10, GTF3C5, GORASP2, FBXW2, RPL35, ARPC5L, USP45, HSF1, BOP1, RNF7, KDM3B, GPN1, CCDC121, TRAP1, FDXR, EDC4, PSMB5, RNPEP, NUP133, ATXN7L3B, SMIM10L1, PRH1-TAS2R14,
FAM161B, COQ6, TAF3, ZFP41, ZYG11B, RBM17, YAE1, PTDSS1, MTERF3, ERCC6L2, ZNF425, WAC, C5orf24, POLR2J2, DNMT1, STT3B, SRD5A1, NFE2L1, SH3YL1, ACP1, YARS2, AGK, TERF1, MARCHF6, ZSCAN30,
CRY2, STK16, GLB1L, BTG2, TUBD1, RPS6KB1, SUCO, STX17, DPH5, CYCS, RBM34, MAP4, SDHAF2, CPSF7, TSFM, EIF2AK4, RPN1, RBMXL1, KYAT3, NUCLEOLIN, COPG1, PCCB, HGH1, UMPS, FASTKD4,
RPL11, STIP1, DTD2, COMMD1, COIL, LMTK2, IFRD1, YEATS2, RPL17-C18orf32, RPL17, TBCE, MTCH2, SCYL1, SZRD1, RPAP2, GLMN, ZC3H14, LAPTM4A, API5, POMGNT1, MRPL42, MAGEF1, C15orf61, NDUFA12, ZDHHC17,
RLF, DPP8, ITCH, C1orf53, RPL13A, CCDC107, RPS4X, SNRPG, ZNF778, IMPDH2, SF3B3, COG4, MOB4, MMAA, KRABD5, ZNF622, TRPC4AP, NUP188, DOLK, CBFB, MRPL48, GUK1, RAB30, CCS, CCDC87,
HSPA5, KANSL3, PTPN23, ANO10, ACTR8, PLAG1, CHCHD7, UQCRC1, MIB2, BICD2, SRPRB, UBC, HTRA2, MRPL4, WTAP, PPAN-P2RY11, PPAN, RHBDD2, ECHS1, GSTK1, MED11, USP33, PUF60, ABHD5, RPL3,
RITA1, DDX54, NEK9, SCLY, UQCRQ, GDF9, FARSA, GFER, ATP6V1G1, NOPCHAP1, ZMPSTE24, ZDHHC16, RPF1, EXOSC1, C16orf46, SCFD1, TP53RK, NEK1, GARIN5A, EMC10, ASH2L, FAM234A, RAB2A, DYNLRB1, YWHAB,
RPL10A, EDF1, SEC13, TBL2, SOD1, NOP53, SF3B2, JMJD1C, NOP58, TCERG1, ARL8B, IPO7, TKFC, DDB1, EXOSC3, COQ10A, CEP20, SPHK2, RPL18, GADD45GIP1, LAMTOR1, CCT5, ATPSCKMT, RNPS1, SVBP,
ERMAP, TRIP4, PAXBP1, LENG8, SMARCE1, RUFY1, MAN2C1, UBQLN1, ARHGEF7, TSG101, KIAA1958, HSDL2-AS1, PTPN11, CEP192, GTPBP10, C8orf33, COG2, CRLS1, SLX1B, SLX1A, BOLA2B, BOLA2, TOR1B, MRPS30, POR,
TMEM71, PHF20L1, REEP3, NDUFB1, CPSF2, CCNDBP1, PSTK, SDE2, PAIP2, RABL2B, MAP2K4, ZCCHC10, CCT4, TMEM138, CYB561A3, FAM149B1, ECD, RBM8A, SMARCC1, CCNC, FANCL, C8orf76, TRIT1, CALR, MRPS28,
SLC71A1, FKBP9, SEC22C, WSB1, ISCA1, RPS28, NDUFA7, TNPO1, UCKL1, CST3, THADA, ZDHHC3, EXOSC7, ATP5MF-PTCD1, ATP5MF, UBE2D3, LZTR1, ACER3, DCP1A, ADAT1, PMS2, AIMP2, MAPKAP1, DNAJC30, BUD23,
VPS29, RAD9B, EMSY, TFRC, ZDHHC12, ZNF24, CHMP7, ZCCHC17, SNRNP40, TGOLN2, CEBPG, TXNDC15, DDX42, CCDC47, TRAF4, TOMM5, CSDE1, ZSCAN25, SAAL1, OS9, EIF5, COMMD2, NELFCD, ZNF18, TMEM128,
RFT1, PSMC3, EEF1AKMT2, ERGIC3, THUMPD3, SMIM8, PBRM1, GNL3, DELE1, MSH6, MRPL58, EXOC2, TVP23B, DYNC1LI2, ATP5MC2, MAP3K3, ANKRD13C, MED10, CASP2, RSL1D1, ORC4, MBD5, MRPL10, LRRC46, NCAPH2,
LMF2, NFU1, TAOK1, SMIM7, SAYSD1, EEFSEC, TTC4, MTX2, FBH1, ANKRD16, NUP160, C14orf119, ACIN1, EIF2AK1, ZNF786, RPP38, SACM1L, PIK3C2A, ING3, TACO1, CHD1, PRPF8, MFN2, DCAKD, POLR3E,
ATP5PO, YTHDF3, SUPV3L1, TNFAIP8, FXR1, ZNF346, DARS1, ACAP2, SUGP1, MAU2, RNF130, SMARCB1, IGF2R, FAABTP, SRSF2, MFSD11, NOL7, TIMM44, USP1, AASDH, SF3B5, PCNA, CCDC59, STK38L, NDUFA8,
MORN5, MRPL21, IGHMBP2, RSRP1, PDCD5, HECTD1, SLC35F5, RAB3GAP1, ARGLU1, NQO2, FBXO38, ARFGEF2, STAMBP, ERCC4, CCDC124, PSMD7, TRA2B, BOLA2-SMG1P6, FUS, PITRM1, EXOC3, ZNF543, STXBP4, COX11, ATF4,
RPS6KB2, ZNF7, CLCC1, PSMA4, RBM15B, PHOSPHO2, CFAP210, LTV1, TMEM87A, GANC, ATP5F1A, PPP1R8, GPATCH2L, KGD4, MTOR, CELF1, COX5B, SMC5, SRSF11, GTF2A2, RNF6, DNAJC19, USP47, SWI5, GOLGA2,
EED, CDC5L, ZNF195, RPL36, TUBA1B, MRPL55, KIFBP, ATR, YWHAQ, NIPSNAP2, TIMM17A, ATRN, BNIP2, ADPGK, PSMB7, RPL12, LRSAM1, C21orf91, RNF14, NMT1, CALM1, PTPDC1, COPS8, OTUD3, TNIP2,
TEX261, ZNF451, RBM22, RABEPK, NUP205, LRRC57, HAUS2, MVK, PRRG2, NOSIP, EIF3E, ARL5A, RAD54L2, SPOUT1, ANKRD52, CLPTM1, CAPN7, KCTD7, SSB, RAB5B, NAA60, DNAJC9, PON2, OSTC, NCAPG,
TMED2, HPS1, ZNF574, CPT2, SQSTM1, HNRNPM, RPL27A, CHAMP1, SRA1, C22orf39, UBXN2B, B4GALT3, SLC61A1, BLTP2, NUB1, ZBTB39, ACTR2, LRIG2, PTPMT1, PCTP, PDCD2L, NIPBL, EIF2AK3, TRA2A, USP19
